Organism: Homo sapiens
Source: Harmonizome dataset HMDB Metabolites of Enzymes
Set type: metabolite
Association: protein-metabolite associations by manual literature curation
Measurement: association by literature curation

Genes (34):
APOA1, APOA4, APOA5, APOB, APOC3, APOE, CD36, CEL, CES1, CETP, CPT1A, CPT1B, CPT2, DGAT1, DGAT2, LIPA, LIPC, LIPE, LIPF, LIPG, LPL, MGLL, MOGAT1, MOGAT2, MOGAT3,
MTTP, P4HB, PLB1, PNLIP, PNLIPRP1, PNLIPRP2, PNPLA3, PNPLA4, SLC27A1

Gene list: TG(14:0/20:4(8Z,11Z,14Z,17Z)/22:5(7Z,10Z,13Z,16Z,19Z))
Link: http://www.hmdb.ca/metabolites/HMDB42838
